Organism: Canis lupus familiaris
Source: Gene Ontology annotations
Aspect: biological process
Evidence codes: IEA electronic annotation

Genes annotated directly (1):
- GPR183 (G protein-coupled receptor 183): involved in, IEA

Further genes annotated to more specific terms (1):
CCR2

GO term: regulation of astrocyte chemotaxis
Any process that modulates the frequency, rate or extent of astrocyte chemotaxis.
Identifier: GO:2000458
Parent terms: is a regulation of chemotaxis; is a regulation of glial cell migration
Regulates: regulates astrocyte chemotaxis
Child terms with annotated genes: positive regulation of astrocyte chemotaxis (1)
